ZNF416 (zinc finger protein 416)
Homo sapiens, ChEA3 tissue library, endocrine glands

Content: genes co-expressed with the factor in samples of this tissue

Co-expressed genes (300):
CFHR4 QRSL1P3 PINX1 ZSCAN16 RP11-514P8.7 ZNF222 AC010132.11 RP11-62J1.3 RP4-734P14.4 DCLRE1B RPL29P14 RP11-430L17.1 HMGN1P3 ZNF833P RMDN3 IMPG1 TUBB2BP1 PRDX3P1 PGAM4 FDPSP3 ATP6V1E1P1 RP11-107F6.4 GAPDHP19 PRSS3P3 IGHV7-81
SMARCE1P6 RP11-543E8.2 EI24P2 CTD-2200P10.1 TRAPPC2P3 ABCC6P2 RP11-536C10.1 RPL23AP41 GSTA7P ALG1L15P SMARCE1P1 ABC13-48559800H2.1 RP11-178D12.2 UBBP3 MTX1LP PRDX2P4 RP11-471B18.1 GAPDHP63 PHB1P4 TOMM22 FTLP17 RPS15AP17 RP11-255B23.1 RP11-569A2.2 AC074117.13
HMGN2P36 STRADBP1 NPM1P4 ECE2 RPL32P29 TGM3 CTB-162E12.1 TBCAP1 RPL35AP35 AC007386.3 NHP2P1 THAP1 RP11-14K2.1 PPIAP2 RPS23P9 S100P CSTA RP11-1109M24.14 RP11-512M8.5 PGAM1P2 CSNK2A2 CHCHD2P7 RP11-373E16.1 RP13-383K5.4 HNRNPKP2
RP11-84O12.2 MUC5AC SLX9 ATP5MC2P1 AC016734.2 PRR13P2 FDPSP5 S100A11P2 RP11-137N23.1 AC003080.4 DHRS11 RP11-369G6.2 ELOBP2 BCRP1 CAMK1G TUBB2B RPL5P28 LRRC37A13P AC104532.2 RP11-415K20.1 MTCO1P45 RP11-81A1.3 CTD-2194F4.2 CCDC71 RPL29P28
TUBB2A ARF4P1 ABCC6P1 AC021016.7 TUBB4BP3 AC140076.1 RPL18P13 C16orf86 RPL7P26 POMGNT2 RP11-183G22.1 ANKRD31 TUBB8P9 RP11-766H1.1 AC009948.7 MIX23P3 RPL35P1 RP11-296P7.4 RP11-436J20.1 RHEBP1 HMGN1P35 SMURF1 SLC25A5P3 GSTA12P RPL19P21
RP11-327P2.7 RP1-292B18.1 FTCD POLD2 RP11-449L13.2 RPL36AP51 EEF1A1P34 SULT2B1 DDX28 FOXP3 TPT1P9 RPS10P5 SPAG4 HSPE1P6 ABCC11 LLNLR-285B5.1 C22orf23 CENPQ RPS10P14 RP11-79L9.2 BAGE2 OR7E59P PEX11G VCF1 RP11-247I13.3
EEF1A1P1 PPP1R1C AC010733.5 RPL3P8 RGS22 RP11-832N8.1 FTH1P7 ARFIP1 RP11-736N17.11 POP7 GAPDHP23 GAPDHP2 RBBP4P5 RBBP4P1 SUV39H2 RP11-133N21.7 CHCHD2P2 RPS18P13 RP11-79D8.2 RPL3P3 RPSAP61 DHX38 FAAP100 ASB1 EEF1A1P17
WFDC3 RP4-575N6.2 SNRPD2P1 RPS15AP1 GCNA TMX2-CTNND1 ANO7 RP13-585F24.1 RBBP4P4 GAPDHP61 TMUB1 GOLGA7 CNTN6 MED27 PUS7 RPS2P55 CDK20 MSRB1 EIF3G RP11-771F20.1 RP11-941H19.2 FAM89A TUFMP1 RP11-630I5.1 AKR1B1P4
ATP5MC2P4 CHCHD2P8 GAPDHP21 ATP5MGP3 SERINC4 RP11-889L3.4 MMP24 AVPI1 RPL31P28 GPHN RP11-115A15.2 MYDGF RP11-92K2.2 RPL5P24 ATP5F1BP1 FAM229B H2AZP1 USP12 MAPK7 RPL4P1 RP11-613M10.8 RPL13P6 SRPK2 CMTM3 RAB5IF
NDUFAF2 CMC4 MYL6P5 CDK7 AKR1B1P2 FDX2 MTPN GNG12 RPL23AP58 VPS72 VMA21 RPL21P43 GAPDHP64 CTD-3214H19.4 FAM174A RPL13AP3 RP11-346C16.4 YRDC MUL1 EIF4H XPNPEP1 DUSP18 FERMT2 GAPDHP40 RP3-393P12.1
ZNF14 GAPDHP38 AQP8 CTD-2501B8.5 TCEAL7 RAB6C-AS1 INTS4 EEF1DP1 RHEB YWHAG RP11-79E3.1 RPL17P50 ETF1 HSP90AA6P RP4-814D15.1 PANX2 RANP1 DYRK3 PRR13P5 MAGEA12 RUVBL2 EREG PEDS1-UBE2V1 SUCLA2P2 MAGEA1
ATP5MF-PTCD1 CLEC4GP1 HSPB1P2 NEU3 RAD23B DUSP26 ZBTB9 KCNRG PSMG2 ADO RP11-272L13.4 NUP85 ZNF398 PTGS2 RPLP1P11 PAICSP1 C7orf25 MCM7 TIPARP TPI1P2 RAD18 MYH13 RALGAPA1P1 PVR TET1P1
